GO term: host-mediated suppression of viral genome replication
Species: Bos taurus
Database: Gene Ontology annotations
Description: A process in which a host organism interferes with, inhibits or disrupts viral genome replication.
Identifier: GO:0044828
Synonyms: negative regulation by host of viral genome replication
Parent terms: is a host-mediated perturbation of viral process
Regulates: negatively regulates viral genome replication
Aspect: biological process
Evidence codes: IEA electronic annotation

Genes annotated directly (3):
- ZC3H12A (zinc finger CCCH-type containing 12A): involved in, IEA
- PPP1R15A (protein phosphatase 1 regulatory subunit 15A): involved in, IEA
- CCL8 (chemokine (C-C motif) ligand 8): involved in, IEA
